Organism: Homo sapiens
Source: miEAA, NPInter precursor

microRNAs (1):
hsa-mir-181d

microRNA set: NONHSAG001557
